Disease: trichostrongyloidiasis
Species: Danio rerio
Database: Alliance of Genome Resources disease annotations
Description: A parasitic helminthiasis infectious disease that involves parasitic infection of animals and humans by nematodes of the superfamily Trichostrongyloidea.
Identifier: DOID:1255
Synonyms: trichostrongyloidiases
Parent terms: is a parasitic helminthiasis infectious disease; is a Strongylida Infections
Evidence codes: IEA electronic annotation

Associated genes (1):
- foxp1b (forkhead box P1b): marker via orthology, IEA based on Foxp1 (Rno)
